Mutagen sensitivity
Homo sapiens, Enrichr library Rare Diseases GeneRIF ARCHS4 Predictions

Set type: genes associated with a disease
Resource: https://www.ncbi.nlm.nih.gov/gene/about-generif

Genes (200):
KIF15, PTBP1, CDT1, DHX37, SAE1, RFWD3, MRPL37, LIG1, UHRF1, SHCBP1, LMNB2, KIF20A, DHX9, IPO5, DARS2, IMPDH2, MAD2L1, KIF11, NCAPG, NOLC1, ATAD3A, PPM1G, CCNB1, CCT4, RFC3,
TICRR, CCNA2, CDC25A, VARS1, NONO, NSD2, NDC1, MCM10, G3BP1, XPO5, HNRNPU, TCF19, CEP55, SERBP1, AURKB, U2AF2, SHMT1, DTL, RAD54L, MCM5, FOXM1, AHCY, PRC1, HNRNPAB, CCT7,
KIF2C, XPOT, CKAP5, PES1, CCT5, CDC6, TYMS, TSR1, WDHD1, NUP205, CAD, LRPPRC, CNOT1, ANAPC1, ESPL1, TK1, MCM7, BUB1B, RRM2, TMPO, HEATR1, ALYREF, SPAG5, NEMP1, NUSAP1,
DDX54, SHMT2, KHSRP, CCT6A, NUP153, DHFR, NAA50, MCM4, EIF3B, TOPBP1, FEN1, IQGAP3, ASPM, CDCA5, PAICS, INCENP, PCNA, TTF2, SRSF1, LRRC59, NUP210, SF3B3, NOC2L, NCAPD3, MYBBP1A,
TRIM28, HNRNPL, TIMELESS, DDX11, ORC1, RRM1, HDGF, HSPD1, HNRNPF, SKA3, RUMY4, MCM3, RCC2, HJURP, MYBL2, FBXO5, NUP188, ABCE1, CDCA2, CCNF, CDK2, KIF4A, EIF4G1, LONP1, CIP2A,
SMPD4, NCAPG2, KIFC1, CHTF18, TFDP1, MCM2, NCAPH, DDX21, SLC25A10, PA2G4, ZWINT, KIF22, ATAD2, ECT2, WDR5, TACC3, TRIP13, CDC20, NOP14, HCFC1, GCN1, KPNB1, XPO1, HSPA9, POLE,
SMC4, RRP1B, LMNB1, CDC45, PARP1, PLK1, ILF3, CSE1L, IPO4, RACGAP1, ETF1, BUB1, GART, TPX2, DKC1, THOP1, SYNCRIP, MKI67, DEPDC1, TRAP1, CCT3, TOP2A, PRPF19, MTHFD1, KIF23,
HASPIN, SSRP1, SUPT16H, MELK, PRKDC, POLD1, E2F1, KIF14, SMC1A, PKMYT1, CENPU, IARS1, CHAF1A, PFAS, CTPS1, PLK4, NCAPD2, FANCI, STIP1, SNRPB, RCC1, EXO1, ARHGAP11A, POLA1, PRPF8
